# mitochondrial DNA depletion syndrome 3

Organism: Saccharomyces cerevisiae S288C
Source: Alliance of Genome Resources disease annotations
Evidence codes: IEA electronic annotation; ISS sequence or structural similarity

A mitochondrial DNA depletion syndrome that is characterized by onset in infancy of progressive liver failure and neurologic abnormalities, hypoglycemia, and increased lactate in body fluids, and has material basis in autosomal recessive inheritance of homozygous or compound heterozygous mutation in the deoxyguanosine kinase gene on chromosome 2p13.

Associated genes (1):
- SYM1 (ethanol metabolism protein): implicated via orthology, IEA based on Mpv17 (Mmu) | implicated, ISS based on MPV17 (Hsa) PMID:16582910

Identifier: DOID:0080121
Synonyms: mitochondrial DNA depletion syndrome 3 (hepatocerebral type); mitochondrial DNA depletion syndrome 3, hepatocerebral; MTDPS3
Parent terms: is a autosomal recessive disease; is a mitochondrial DNA depletion syndrome; is a hepatic encephalopathy
